positive regulation of synaptic vesicle recycling
Macaca mulatta, Gene Ontology annotations

Any process that activates or increases the frequency, rate or extent of synaptic vesicle recycling.

Identifier: GO:1903423
Synonyms: up regulation of synaptic vesicle recycling; up-regulation of synaptic vesicle recycling; upregulation of synaptic vesicle recycling
Parent terms: is a positive regulation of transport; is a regulation of synaptic vesicle recycling
Regulates: positively regulates synaptic vesicle recycling
Child terms with annotated genes: positive regulation of synaptic vesicle endocytosis (1)
Aspect: biological process
Evidence codes: IBA biological aspect of ancestor; IEA electronic annotation

Genes annotated directly (1):
- PLAA (phospholipase A2 activating protein): involved in, IBA; IEA

Further genes annotated to more specific terms (1):
- NLGN1 (neuroligin 1)
